Gene set: DAOY
Species: Homo sapiens
Database: Harmonizome dataset COSMIC Cell Line Gene CNV Profiles
Description: The Daoy cell line was established in 1985 by P. F Jacobsen of the Royal Perth Hospital in Western Australia. The line was derived from biopsy material taken from a tumor in the posterior fossa of a 4 year old boy. (Experimental Factor Ontology, EFO_0005698)
Set type: cell line
Association: gene-cell line associations by copy number variation of gene across cell lines
Measurement: copy number variation by microarray

Low copy number (55):
PTPA IER5L SAMD3 TMEM200A L3MBTL3 DCAF12L2 DCAF12L1 ACTRT1 NF1 LINC02913 UBASH3B TPTEP1 CCT8L2 ANKRD62P1-PARP4P3 UGT2B28 SHLD2P1 OR52N5 DEFB4A SPAG11A FAM90A10 DEFB107B FAM90A7 DEFB107A DEFB105A ZNF705B
LOC100506422 SPAG11B DEFB104B DEFB4B DEFB106A TUSC1 DEFB103A FOCAD HACD4 IFNB1 IFNW1 IZUMO3 IFNA21 IFNA4 IFNA17 IFNA16 IFNA10 IFNA14 IFNA7 IFNA22P IFNA5 KLHL9 ELAVL2 IFNA6 IFNA13
IFNA2 OR52N1 IFNA8 IFNA1 IFNE
